NONHSAG038790
Homo sapiens, miEAA, NPInter precursor

microRNAs (2):
- hsa-mir-411
- hsa-mir-29c
